Relations of Homo sapiens LSM8 in curated interaction databases, through Pathway Commons

LSM8 interacts with ALYREF (IntAct/BioGRID) [PMID 27173435]; ARNT (BioGRID) [PMID 21988832]; BCKDK (BioGRID) [PMID 21988832]; CANX (IntAct/BioGRID) [PMID 29568061]; CCNF (BioGRID) [PMID 33729478]; CDKN2A (BioGRID) [PMID 22863883]; CIT (BioGRID) [PMID 31586073]; COL23A1 (BIND/IntAct/BioGRID/HPRD) [PMID 15231747]; CPNE8 (BioGRID) [PMID 35831314]; CSTF2 (BioGRID) [PMID 22863883]; DBF4 (BIND/IntAct/BioGRID) [PMID 15231747]; DCP1A (BIND/IntAct/BioGRID/HPRD) [PMID 15231747]; DCP1B (BioGRID) [PMID 15231747]; DCTN1 (IntAct) [PMID 32814053]; DDX39A (BioGRID) [PMID 35831314]; DPAGT1 (BioGRID) [PMID 15231747]; ECHDC2 (BioGRID) [PMID 21988832]; EEA1 (IntAct/BioGRID) [PMID 29568061]; EFTUD2 (IntAct/BioGRID) [PMID 22365833, 28515276]; EMD (BioGRID) [PMID 17620012]; EXOSC10 (BIND/IntAct/BioGRID/HPRD) [PMID 15231747]; EXOSC6 (BIND/BioGRID/HPRD) [PMID 15231747]; FERMT3 (BIND/IntAct/BioGRID/HPRD) [PMID 15231747]; GET4 (BioGRID) [PMID 22863883]; GMPPA (BioGRID) [PMID 15231747].
LSM8 interacts with GTF2I (BIND/IntAct/BioGRID) [PMID 15231747]; HEXIM1 (BioGRID) [PMID 29845934]; HNF4A (BIND) [PMID 14988562]; HNRNPR (BioGRID) [PMID 22863883]; HSPA9 (BioGRID) [PMID 21988832]; HTT (IntAct) [PMID 32814053]; IFNLR1 (BIND/IntAct/BioGRID/HPRD) [PMID 15231747]; IGHMBP2 (BIND/IntAct/BioGRID/HPRD) [PMID 15231747]; ISOC2 (BIND/IntAct/BioGRID/HPRD) [PMID 15231747]; ITSN2 (BIND/IntAct/BioGRID/HPRD) [PMID 15231747]; KCTD3 (BIND/IntAct/BioGRID/HPRD) [PMID 15231747]; KLF2 (HPRD) [PMID 15231747]; LARP7 (BioGRID) [PMID 29845934]; LSM1 (HPRD) [PMID 11920408]; LSM2 (BIND/IntAct/DIP/BioGRID/HPRD) [PMID 11920408, 14667819, 15231747, 19628699, 22365833, 22939629 and 2 more]; LSM3 (BIND/IntAct/DIP/BioGRID/HPRD) [PMID 11920408, 15231747, 19628699, 21988832, 22365833, 33961781]; LSM4 (BIND/IntAct/DIP/BioGRID/HPRD) [PMID 11920408, 15231747, 19628699, 22939629, 27173435, 29395067 and 2 more]; LSM5 (IntAct/DIP/BioGRID/HPRD) [PMID 11920408, 19628699, 28514442, 33961781, 35831314]; LSM6 (BIND/IntAct/DIP/BioGRID/HPRD) [PMID 11920408, 15231747, 19628699, 22939629, 27173435, 28514442 and 2 more]; LSM7 (BIND/IntAct/DIP/BioGRID/HPRD) [PMID 11920408, 15231747, 19628699, 33961781, 35831314]; MAP4 (BioGRID) [PMID 22863883]; MAPK8IP2 (IntAct/BioGRID) [PMID 25814554]; MAX (BIND) [PMID 12808131]; MEPCE (BioGRID) [PMID 29845934]; MGA (BioGRID) [PMID 21988832].
LSM8 interacts with MINDY1 (BIND/IntAct/BioGRID/HPRD) [PMID 15231747]; MPRIP (BioGRID) [PMID 21988832]; MRPL48 (BioGRID) [PMID 15231747]; MTA2 (BioGRID) [PMID 22863883]; MTHFR (BIND/IntAct/BioGRID/HPRD) [PMID 15231747]; MYC (BIND/BioGRID) [PMID 12808131, 35013218]; MYCN (BioGRID) [PMID 35013218]; NAGK (HPRD) [PMID 15231747]; NME4 (BioGRID) [PMID 21988832]; NUPR1 (BioGRID) [PMID 32780723]; OLA1 (IntAct/BioGRID) [PMID 27173435]; PDCD2 (BIND/IntAct/BioGRID/HPRD) [PMID 15231747]; PGD (BIND/IntAct/BioGRID/HPRD) [PMID 15231747]; PHF11 (IntAct/BioGRID) [PMID 21988832]; PPIH (IntAct/BioGRID) [PMID 27173435]; PRKN (IntAct) [PMID 32814053]; PRPF3 (IntAct/BioGRID) [PMID 27173435, 28514442]; PRPF4 (IntAct/BioGRID) [PMID 19615732, 27173435, 28514442, 33961781]; PRPF8 (BioGRID) [PMID 28515276]; RBM39 (BioGRID) [PMID 28302793]; RBM5 (IntAct/BioGRID) [PMID 22365833]; RECQL4 (BioGRID) [PMID 29229926]; RPL24 (BIND/IntAct/BioGRID) [PMID 15231747]; RPL26L1 (IntAct/BioGRID) [PMID 27173435]; RPL32 (IntAct/BioGRID) [PMID 27173435].
LSM8 interacts with RSC1A1 (BioGRID) [PMID 21988832]; RSL24D1 (HPRD) [PMID 15231747]; SART3 (IntAct/BioGRID) [PMID 19615732, 27173435, 28514442, 33961781]; SEMA3A (HPRD) [PMID 15231747]; SEPTIN10 (BioGRID) [PMID 21988832]; SEPTIN5 (BIND/IntAct/BioGRID/HPRD) [PMID 15231747]; SMU1 (IntAct/BioGRID) [PMID 22365833]; SNCA (IntAct) [PMID 32814053]; SNRNP200 (IntAct/BioGRID) [PMID 22365833]; SNRPB (IntAct/BioGRID) [PMID 22365833, 33961781]; SNRPD1 (BIND/IntAct/BioGRID/HPRD) [PMID 15231747]; SNRPD3 (BioGRID) [PMID 33961781]; SNRPE (BioGRID) [PMID 33961781]; SNRPF (IntAct/BioGRID) [PMID 28514442, 33961781, 35271311]; SNRPN (IntAct/BioGRID) [PMID 28514442, 33961781]; SOD1 (IntAct) [PMID 32814053]; SOX2 (BioGRID) [PMID 23667531]; TAF1 (BIND) [PMID 12808131]; TALDO1 (BIND/IntAct/BioGRID/HPRD) [PMID 15231747]; TARDBP (IntAct) [PMID 32814053]; THUMPD3 (BIND/IntAct/BioGRID/HPRD) [PMID 15231747]; TNIP2 (BioGRID) [PMID 27609421]; UBE2E3 (IntAct) [PMID 19549727]; UCHL1 (IntAct) [PMID 32814053]; UPF1 (BIND/IntAct/BioGRID/HPRD) [PMID 15231747].
LSM8 interacts with USP15 (IntAct/BioGRID) [PMID 19615732, 28276505]; USP39 (IntAct/BioGRID) [PMID 19615732]; USP4 (IntAct/BioGRID) [PMID 19615732]; VCAM1 (IntAct) [PMID 22623428]; YWHAB (BioGRID) [PMID 35831314]; ZC3H18 (BioGRID) [PMID 29298432]; ZGPAT (BioGRID) [PMID 28878014]; ZRANB1 (BioGRID) [PMID 35944360].
LSM8 is in a complex with ACTB (CORUM) [PMID 17620012]; API5 (CORUM) [PMID 17620012]; BANF1 (CORUM) [PMID 17620012]; BCCIP (CORUM) [PMID 17620012]; C1QBP (CORUM) [PMID 17620012]; CDC37 (CORUM) [PMID 17620012]; CKB (CORUM) [PMID 17620012]; DDX23 (IntAct) [PMID 14681455, 26912367, 30765414, 30975767]; DDX39A (CORUM) [PMID 17620012]; EFTUD2 (IntAct) [PMID 14681455, 26912367, 30765414, 30975767]; EMD (CORUM) [PMID 17620012]; G3BP1 (CORUM) [PMID 17620012]; H1-1 (CORUM) [PMID 17620012]; HDGF (CORUM) [PMID 17620012]; HNRNPK (CORUM) [PMID 17620012]; HNRNPL (CORUM) [PMID 17620012]; HNRNPU (CORUM) [PMID 17620012]; ILF3 (CORUM) [PMID 17620012]; IQGAP1 (CORUM) [PMID 17620012]; LEMD3 (CORUM) [PMID 17620012]; LMNB1 (CORUM) [PMID 17620012]; LSM2 (IntAct/CORUM) [PMID 10523320, 14681455, 17620012, 26912367, 30765414, 30975767]; LSM3 (IntAct/CORUM) [PMID 10523320, 14681455, 26912367, 30765414, 30975767]; LSM4 (IntAct/CORUM) [PMID 10523320, 14681455, 26912367, 30765414, 30975767]; LSM5 (IntAct/CORUM) [PMID 10523320, 14681455, 26912367, 30765414, 30975767].
LSM8 is in a complex with LSM6 (IntAct/CORUM) [PMID 10523320, 14681455, 26912367, 30765414, 30975767]; LSM7 (IntAct/CORUM) [PMID 10523320, 14681455, 26912367, 30765414, 30975767]; NMI (CORUM) [PMID 17620012]; PDCD4 (CORUM) [PMID 17620012]; PRPF31 (IntAct) [PMID 14681455, 26912367, 30765414, 30975767]; PRPF4 (IntAct) [PMID 14681455, 26912367, 30765414, 30975767]; PRPF6 (IntAct) [PMID 14681455, 26912367, 30765414, 30975767]; PRPF8 (IntAct) [PMID 14681455, 26912367, 30765414, 30975767]; RBL2 (CORUM) [PMID 17620012]; RBM42 (IntAct) [PMID 14681455, 26912367, 30765414, 30975767]; SAP130 (CORUM) [PMID 17620012]; SART1 (IntAct) [PMID 14681455, 26912367, 30765414, 30975767]; SNRNP200 (IntAct) [PMID 14681455, 26912367, 30765414, 30975767]; SNRNP27 (IntAct) [PMID 14681455, 26912367, 30765414, 30975767]; SNRNP40 (IntAct) [PMID 14681455, 26912367, 30765414, 30975767]; SNRPA (IntAct) [PMID 14681455, 26912367, 30765414, 30975767]; SNRPB (IntAct) [PMID 14681455, 26912367, 30765414, 30975767]; SNRPD1 (IntAct/CORUM) [PMID 14681455, 17620012, 26912367, 30765414, 30975767]; SNRPD2 (IntAct) [PMID 14681455, 26912367, 30765414, 30975767]; SNRPD3 (IntAct) [PMID 14681455, 26912367, 30765414, 30975767]; SNRPE (IntAct) [PMID 14681455, 26912367, 30765414, 30975767]; SNRPF (IntAct) [PMID 14681455, 26912367, 30765414, 30975767]; SNRPG (IntAct) [PMID 14681455, 26912367, 30765414, 30975767]; SNU13 (IntAct) [PMID 14681455, 26912367, 30765414, 30975767]; SSB (CORUM) [PMID 17620012].
LSM8 is in a complex with THRA (CORUM) [PMID 17620012]; TXNL4A (IntAct) [PMID 14681455, 26912367, 30765414, 30975767]; USP39 (IntAct) [PMID 14681455, 26912367, 30765414, 30975767]; YWHAB (CORUM) [PMID 17620012]; YWHAE (CORUM) [PMID 17620012]; YWHAQ (CORUM) [PMID 17620012]; ZRANB2 (CORUM) [PMID 17620012].